Gene list: ZNHIT1
Species: Homo sapiens
Database: Harmonizome dataset Pathway Commons Protein-Protein Interactions
Description: zinc finger, HIT-type containing 1.  (NCBI Entrez Gene Database, 10467)
Link: http://www.ncbi.nlm.nih.gov/gene/10467
Set type: interacting protein
Association: protein-protein associations from low-throughput or high-throughput protein-protein interaction data
Measurement: association by data aggregation

Genes (45):
EPC1, BRD8, CASTOR3P, MAPK14, TP53, INO80E, RUVBL1, UBC, EP400, KAT5, TAF1, NRF1, UBA52, MORF4L2, TCF3, EAF1, MAPK11, MORF4L1, MYC, ACTR5, ING3, INO80C, INO80, ERVK-19, ACTL6A,
HNF4A, HINFP, MEAF6, DMAP1, EPC2, PLSCR4, NFRKB, SRCAP, CSNK2B, RUVBL2, ACTR6, MRGBP, TFPT, TP53BP1, ACTR8, TRRAP, YEATS4, VPS72, INO80B, H2AZ1
